Organism: Schizosaccharomyces pombe
Source: PomBase single-locus phenotype annotations

Genes whose perturbation gives this phenotype (48):
- paa1 (serine/threonine protein phosphatase PP2A scaffold subunit Paa1): paa1::ura4+ (disruption, Not assayed or wild type, microscopy) PMID:9078365
- arp2 (ARP2/3 actin-organizing complex actin-related protein subunit Arp2): arp2-E316K (amino_acid_mutation, Knockdown, cell growth assay) PMID:10588653
- cdc3 (profilin): cdc3-313 (unknown, Not assayed or wild type, microscopy) PMID:11231572
- nup120 (nucleoporin, WD repeat Nup120): nup120delta (deletion, microscopy) PMID:23697806
- acp1 (F-actin-capping protein alpha subunit): acp1delta (deletion, microscopy) PMID:16866873; acp1delta (deletion, microscopy) PMID:11694585
- clc1 (clathrin light chain Clc1): clc1+ (wild_type, Knockdown, microscopy) PMID:23977061
- cdc15 (F-BAR domain protein Cdc15): cdc15-140 (unknown, Not assayed or wild type, microscopy) PMID:9649519
- fim1 (fimbrin): fim1+ (wild_type, Overexpression, microscopy) PMID:11694585; fim1delta (deletion, microscopy) PMID:11694585; fim1-EA1 (partial_amino_acid_deletion, Overexpression, microscopy) PMID:11694585
- end4 (clathrin adaptor End4): end4delta (deletion, microscopy) PMID:15300681
- mor2 (morphogenesis protein Mor2): mor2-786 (nucleotide_mutation, Not assayed or wild type, microscopy) PMID:16096637; mor2-786 (nucleotide_mutation, Not assayed or wild type, microscopy) PMID:12234926
- tef102 (translation elongation factor EF-1 alpha Ef1a-b): tef102+ (wild_type, Overexpression, microscopy) PMID:10526238
- bot1 (mitochondrial ribosomal protein subunit S45): bot1+ (wild_type, Knockdown, microscopy) PMID:18245278
- pmr1 (P-type calcium transport ATPase Pmr1): cps5-138 (partial_amino_acid_deletion, Not assayed or wild type, microscopy) PMID:15470240
- wsp1 (actin assembly factor): wsp1::leu1+ (disruption, Not assayed or wild type, microscopy) PMID:11076964
- wdr55 (WD repeat-containing protein): wdr55delta (deletion, microscopy) PMID:23697806
- arp3 (ARP2/3 actin-organizing complex actin-related protein subunit Arp3): arp3-c1 (amino_acid_mutation, Not assayed or wild type, microscopy) PMID:8978671; arp3-c1 (amino_acid_mutation, Not assayed or wild type, microscopy) PMID:11231572
- acp2 (F-actin-capping protein beta subunit acp2): acp2delta (deletion, microscopy) PMID:16866873; acp2delta (deletion, microscopy) PMID:31495586
- cdc42 (Rho family GTPase Cdc42): cdc42-Q61L (amino_acid_mutation, Overexpression, microscopy) PMID:8846783
- tea4 (tip elongation aberrant protein Tea4): tea4delta (deletion, microscopy) PMID:39156640
- sts5 (Dis3L2-like 3'-5'-exoribonuclease): orb4- (unknown, Not assayed or wild type, microscopy) PMID:8522609; sts5+ (wild_type, Overexpression, microscopy) PMID:8886983
- spo20 (phosphatidylinositol/phosphatidylcholine transfer protein Spo20): spo20-KC104 (amino_acid_mutation, Not assayed or wild type, microscopy) PMID:11294895
- bpl1 (biotin-protein ligase): bpl1delta (deletion, microscopy) PMID:23697806
- gef1 (RhoGEF for Cdc42 (Gef1)): gef1delta (deletion, microscopy) PMID:30709916
- wat1 (TOR complex subunit Wat1): wat1-803 (unknown, Not assayed or wild type, microscopy) PMID:15507118; wat1-1 (amino_acid_mutation, Not assayed or wild type, microscopy) PMID:9108274
- vma9 (V-type ATPase V0 subunit e): vma9delta (deletion, microscopy) PMID:23697806
- kin1 (MARK/PAR-1 kinase Kin1): kin1-TA (amino_acid_mutation, Not assayed or wild type, microscopy) PMID:29249658
- bgs4 (cell wall and secondary septum 1,6 branched 1,3-beta-glucan synthase catalytic subunit Bgs4): orb11- (unknown, Not assayed or wild type, microscopy) PMID:8522609
- rho1 (Rho family GTPase Rho1): rho1delta (deletion, microscopy) PMID:9491802; rho1+ (wild_type, Overexpression, microscopy) PMID:9372443; rho1-T20N (amino_acid_mutation, Overexpression, microscopy) PMID:9491802; 5 more
- arc1 (ARP2/3 actin-organizing complex WD repeat subunit Sop2): sop2-1 (amino_acid_mutation, Not assayed or wild type, cell growth assay) PMID:8978670; arc1delta (deletion, cell growth assay) PMID:8978670
- pab1 (serine/threonine protein phosphatase PP2A regulatory subunit B-55 Pab1): pab1::ura4+ (disruption, Not assayed or wild type, microscopy) PMID:9078365; pab1-4 (unknown, Not assayed or wild type, microscopy) PMID:20876564
- for3 (formin For3): for3delta (deletion, cell growth assay) PMID:11696322; for3delta (deletion, microscopy) PMID:17085965
- myo1 (myosin I myo1): myo1delta (deletion, microscopy) PMID:11260263; myo1::his3+ (disruption, Not assayed or wild type, microscopy) PMID:11076964
- rng2 (IQ motif containing GTPase activating protein): rng2+ (wild_type, Overexpression, microscopy) PMID:9635188; rng2+ (wild_type, Overexpression, microscopy) PMID:19713940
- pmo25 (mo25 family protein Pmo25): pmo25-2 (amino_acid_mutation, Not assayed or wild type, microscopy) PMID:16325501; pmo25-35 (amino_acid_mutation, Not assayed or wild type, microscopy) PMID:16096637
- tip41 (TIP41 type 2a phosphatase regulator Tip41): tip41+ (wild_type, Overexpression, microscopy) PMID:16297994
- rga1 (Rho-type GTPase-activating protein Rga1): rga1+ (wild_type, Overexpression, microscopy) PMID:11737264; rga1delta (deletion, microscopy) PMID:11737264
- pkd2 (plasma membrane TRP-like calcium ion channel Pkd2): pkd2+ (wild_type, Knockdown, microscopy) PMID:31116668
- shk1 (PAK-like kinase Shk1): shk1-K415R,K416R (amino_acid_mutation, Overexpression, microscopy) PMID:8846783
- plo1 (Polo kinase Plo1): plo1delta (deletion, microscopy) PMID:7744248
- nak1 (PAK-like kinase Nak1): nak1+ (wild_type, Knockdown, microscopy) PMID:12427731; nak1+ (wild_type, Knockdown, microscopy) PMID:15615784; nak1-125 (amino_acid_mutation, Not assayed or wild type, microscopy) PMID:16096637; 4 more
- orb6 (serine/threonine protein kinase Orb6): orb6+ (wild_type, Knockdown, microscopy) PMID:9636183; orb6-25 (unknown, Not assayed or wild type, microscopy) PMID:23051734; orb6-25 (unknown, Not assayed or wild type, microscopy) PMID:8522609
- sec3 (exocyst complex subunit Sec3): sec3-913 (amino_acid_mutation, Not assayed or wild type, microscopy) PMID:22891673; sec3-916 (amino_acid_mutation, Not assayed or wild type, microscopy) PMID:22891673
- bgs1 (primary septum and spore wall linear 1,3-beta-glucan synthase catalytic subunit Bgs1): bgs1+ (wild_type, Knockdown, microscopy) PMID:39156640
- mob2 (protein kinase activator Mob2): mob2delta (deletion, microscopy) PMID:12456722
- myo52 (myosin type V): myo52delta (deletion, microscopy) PMID:23051734
- asp1 (inositol hexakisphosphate kinase/inositol pyrophosphate synthase): asp1-delta1 (partial_amino_acid_deletion, Knockdown, microscopy) PMID:10388810
- cka1 (serine/threonine protein kinase Cka1): orb5-19 (unknown, Not assayed or wild type, microscopy) PMID:8187760
- cdc12 (cytokinetic formin Cdc12): cdc12delta503 (partial_amino_acid_deletion, Not assayed or wild type, microscopy) PMID:30709916; cdc12(FH1FH2-2) (partial_amino_acid_deletion, Overexpression, cell growth assay) PMID:12796476

Further genes annotated to more specific terms (3):
- pps1 (CDP-diacylglycerol-serine O-phosphatidyltransferase Pps1)
- rho2 (Rho family GTPase Rho2)
- cdc8 (tropomyosin)

Phenotype: dispersed actin cortical patch localization during vegetative growth
A physical cellular phenotype observed in the vegetative growth phase of the life cycle in which actin cortical patches are localized throughout the cell cortex (rather than concentrated at the cell ends as in wild type cells).
Identifier: FYPO:0002021
Synonyms: delocalised actin cortical patches during vegetative growth; delocalized actin cortical patches during vegetative growth; depolarized actin cortical patch localization during vegetative growth; dispersed actin cortical patch localisation during vegetative growth; dispersed actin patch localization during vegetative growth; dispersed F-actin patch localization during vegetative growth
Parent terms: is a mislocalized actin cortical patches during vegetative growth
Child terms with annotated genes: dispersed actin cortical patch localization during mitotic interphase (6)
